Organism: Mus musculus
Source: TransmiR v3, ChIP-seq

Level 1: binding at a predicted promoter (134):
mmu-mir-101c mmu-mir-1191b mmu-mir-12180 mmu-mir-12185 mmu-mir-12186 mmu-mir-12187 mmu-mir-12188 mmu-mir-12191 mmu-mir-12192 mmu-mir-12193 mmu-mir-12197 mmu-mir-12200 mmu-mir-12201 mmu-mir-12202 mmu-mir-12206 mmu-mir-124-3 mmu-mir-1249 mmu-mir-1271 mmu-mir-132 mmu-mir-133b mmu-mir-137 mmu-mir-138-2 mmu-mir-139 mmu-mir-146b mmu-mir-15a
mmu-mir-16-1 mmu-mir-17 mmu-mir-187 mmu-mir-18a mmu-mir-1900 mmu-mir-1902 mmu-mir-1905 mmu-mir-1907 mmu-mir-1933 mmu-mir-1945 mmu-mir-1946b mmu-mir-1955 mmu-mir-196b mmu-mir-1970b mmu-mir-1970c mmu-mir-19a mmu-mir-19b-1 mmu-mir-204 mmu-mir-206 mmu-mir-20a mmu-mir-212 mmu-mir-219a-1 mmu-mir-21a mmu-mir-23a mmu-mir-24-2
mmu-mir-26b mmu-mir-27a mmu-mir-2861 mmu-mir-3057 mmu-mir-3079 mmu-mir-3083b mmu-mir-3086 mmu-mir-3099 mmu-mir-3100 mmu-mir-3473c mmu-mir-34b mmu-mir-34c mmu-mir-361 mmu-mir-3960 mmu-mir-3967 mmu-mir-484 mmu-mir-497b mmu-mir-5098 mmu-mir-5104b mmu-mir-5106 mmu-mir-5119 mmu-mir-5126 mmu-mir-5129 mmu-mir-5135 mmu-mir-5136
mmu-mir-5615-1 mmu-mir-5615-2 mmu-mir-5620 mmu-mir-5627 mmu-mir-6236 mmu-mir-6369 mmu-mir-6374 mmu-mir-6376 mmu-mir-6409 mmu-mir-6546 mmu-mir-681 mmu-mir-688 mmu-mir-6896 mmu-mir-6924 mmu-mir-6926 mmu-mir-6927 mmu-mir-6934 mmu-mir-6937 mmu-mir-6943 mmu-mir-695 mmu-mir-6953 mmu-mir-6957 mmu-mir-6974 mmu-mir-6977 mmu-mir-6980
mmu-mir-6981 mmu-mir-6995 mmu-mir-701 mmu-mir-7047 mmu-mir-7055 mmu-mir-7085 mmu-mir-7088 mmu-mir-7091 mmu-mir-713 mmu-mir-718 mmu-mir-7227 mmu-mir-7235 mmu-mir-743a mmu-mir-743b mmu-mir-760 mmu-mir-762 mmu-mir-7653 mmu-mir-7654 mmu-mir-7658 mmu-mir-7671 mmu-mir-7676-2 mmu-mir-7687 mmu-mir-7b mmu-mir-8091 mmu-mir-8099-1
mmu-mir-8105 mmu-mir-8111 mmu-mir-8115 mmu-mir-8119 mmu-mir-8120 mmu-mir-9-3 mmu-mir-92a-1 mmu-mir-9718 mmu-mir-9b-2

Level 2: binding at a promoter supported by high-throughput data (394):
mmu-let-7a-1 mmu-let-7d mmu-let-7f-1 mmu-let-7f-2 mmu-let-7g mmu-let-7i mmu-mir-101b mmu-mir-103-1 mmu-mir-103-2 mmu-mir-106b mmu-mir-107 mmu-mir-1190 mmu-mir-1191a mmu-mir-1192 mmu-mir-128-1 mmu-mir-1291 mmu-mir-1306 mmu-mir-140 mmu-mir-141 mmu-mir-146a mmu-mir-148a mmu-mir-148b mmu-mir-151 mmu-mir-153 mmu-mir-155
mmu-mir-15b mmu-mir-16-2 mmu-mir-1668 mmu-mir-181a-1 mmu-mir-181b-1 mmu-mir-1839 mmu-mir-1843a mmu-mir-1843b mmu-mir-185 mmu-mir-186 mmu-mir-188 mmu-mir-1892 mmu-mir-1893 mmu-mir-1894 mmu-mir-1896 mmu-mir-1898 mmu-mir-191 mmu-mir-1927 mmu-mir-1929 mmu-mir-1930 mmu-mir-1931 mmu-mir-1934 mmu-mir-1936 mmu-mir-1938 mmu-mir-1943
mmu-mir-1947 mmu-mir-1949 mmu-mir-1950 mmu-mir-1951 mmu-mir-1956 mmu-mir-1957a mmu-mir-1958 mmu-mir-1960 mmu-mir-1964 mmu-mir-1967 mmu-mir-1981 mmu-mir-1982 mmu-mir-1b mmu-mir-200c mmu-mir-207 mmu-mir-210 mmu-mir-219b mmu-mir-219c mmu-mir-22 mmu-mir-23b mmu-mir-24-1 mmu-mir-25 mmu-mir-26a-2 mmu-mir-27b mmu-mir-29a
mmu-mir-29b-1 mmu-mir-29b-2 mmu-mir-29c mmu-mir-301a mmu-mir-3060 mmu-mir-3061 mmu-mir-3062 mmu-mir-3063 mmu-mir-3064 mmu-mir-3066 mmu-mir-3068 mmu-mir-3069 mmu-mir-3075 mmu-mir-3076 mmu-mir-3077 mmu-mir-3082 mmu-mir-3084-1 mmu-mir-3084-2 mmu-mir-3087 mmu-mir-3091 mmu-mir-3092 mmu-mir-3094 mmu-mir-3097 mmu-mir-3098 mmu-mir-30a
mmu-mir-30c-1 mmu-mir-30c-2 mmu-mir-30d mmu-mir-30e mmu-mir-3101 mmu-mir-3103 mmu-mir-3112 mmu-mir-3113 mmu-mir-32 mmu-mir-320 mmu-mir-324 mmu-mir-33 mmu-mir-331 mmu-mir-339 mmu-mir-340 mmu-mir-343 mmu-mir-345 mmu-mir-3473d mmu-mir-3473e mmu-mir-3473f mmu-mir-3473g mmu-mir-3474 mmu-mir-350 mmu-mir-3535 mmu-mir-3569
mmu-mir-3572 mmu-mir-3618 mmu-mir-362 mmu-mir-3620 mmu-mir-378a mmu-mir-3971 mmu-mir-423 mmu-mir-425 mmu-mir-449a mmu-mir-449b mmu-mir-449c mmu-mir-491 mmu-mir-500 mmu-mir-501 mmu-mir-5046 mmu-mir-505 mmu-mir-5100 mmu-mir-5101 mmu-mir-5107 mmu-mir-5113 mmu-mir-5114 mmu-mir-5116 mmu-mir-5120 mmu-mir-5121 mmu-mir-5122
mmu-mir-5123 mmu-mir-5125 mmu-mir-5128 mmu-mir-5130 mmu-mir-5131 mmu-mir-5132 mmu-mir-5133 mmu-mir-5134 mmu-mir-532 mmu-mir-546 mmu-mir-5616 mmu-mir-5618 mmu-mir-5619 mmu-mir-5621 mmu-mir-5622 mmu-mir-5623 mmu-mir-5624 mmu-mir-5625 mmu-mir-574 mmu-mir-6345 mmu-mir-6359 mmu-mir-6371 mmu-mir-6387 mmu-mir-6391 mmu-mir-6399
mmu-mir-6400 mmu-mir-6407 mmu-mir-6418 mmu-mir-6516 mmu-mir-6537 mmu-mir-6541 mmu-mir-664 mmu-mir-671 mmu-mir-6769b mmu-mir-677 mmu-mir-678 mmu-mir-686 mmu-mir-687 mmu-mir-6897 mmu-mir-6898 mmu-mir-6899 mmu-mir-6900 mmu-mir-6902 mmu-mir-6903 mmu-mir-6904 mmu-mir-6905 mmu-mir-6907 mmu-mir-6908 mmu-mir-6910 mmu-mir-6911
mmu-mir-6912 mmu-mir-6913 mmu-mir-6914 mmu-mir-6915 mmu-mir-6916 mmu-mir-6918 mmu-mir-692-1 mmu-mir-6920 mmu-mir-6921 mmu-mir-6922 mmu-mir-6925 mmu-mir-6928 mmu-mir-6929 mmu-mir-693 mmu-mir-6930 mmu-mir-6931 mmu-mir-6932 mmu-mir-6933 mmu-mir-6935 mmu-mir-6936 mmu-mir-6938 mmu-mir-6939 mmu-mir-6942 mmu-mir-6945 mmu-mir-6946
mmu-mir-6947 mmu-mir-6948 mmu-mir-6951 mmu-mir-6952 mmu-mir-6954 mmu-mir-6955 mmu-mir-6956 mmu-mir-6958 mmu-mir-6959 mmu-mir-6960 mmu-mir-6961 mmu-mir-6962 mmu-mir-6964 mmu-mir-6965 mmu-mir-6966 mmu-mir-6967-1 mmu-mir-6967-2 mmu-mir-6968 mmu-mir-697 mmu-mir-6970 mmu-mir-6971 mmu-mir-6975 mmu-mir-6976 mmu-mir-6979 mmu-mir-698
mmu-mir-6984 mmu-mir-6986 mmu-mir-6987 mmu-mir-6988 mmu-mir-6990 mmu-mir-6992 mmu-mir-6993 mmu-mir-6994 mmu-mir-6996 mmu-mir-6997 mmu-mir-6998 mmu-mir-6999 mmu-mir-700 mmu-mir-7001 mmu-mir-7002 mmu-mir-7003 mmu-mir-7005 mmu-mir-7006 mmu-mir-7008 mmu-mir-7009 mmu-mir-7012 mmu-mir-7013 mmu-mir-7015 mmu-mir-7016 mmu-mir-7017
mmu-mir-7019 mmu-mir-702 mmu-mir-7020 mmu-mir-7021 mmu-mir-7022 mmu-mir-7023 mmu-mir-7024 mmu-mir-7026 mmu-mir-7027 mmu-mir-7028 mmu-mir-7029 mmu-mir-7030 mmu-mir-7031 mmu-mir-7032 mmu-mir-7033 mmu-mir-7034 mmu-mir-7036a mmu-mir-7036b mmu-mir-7037 mmu-mir-7038 mmu-mir-7039 mmu-mir-704 mmu-mir-7040 mmu-mir-7042 mmu-mir-7043
mmu-mir-7046 mmu-mir-7048 mmu-mir-7049 mmu-mir-705 mmu-mir-7050 mmu-mir-7051 mmu-mir-7052 mmu-mir-7053 mmu-mir-7054 mmu-mir-7057 mmu-mir-7058 mmu-mir-7059 mmu-mir-706 mmu-mir-7060 mmu-mir-7061 mmu-mir-7063 mmu-mir-7064 mmu-mir-7065 mmu-mir-7067 mmu-mir-7068 mmu-mir-7069 mmu-mir-707 mmu-mir-7070 mmu-mir-7071 mmu-mir-7073
mmu-mir-7074 mmu-mir-7075 mmu-mir-7079 mmu-mir-7081 mmu-mir-7082 mmu-mir-7083 mmu-mir-7084 mmu-mir-7087 mmu-mir-7089 mmu-mir-709 mmu-mir-7090 mmu-mir-7092 mmu-mir-7115 mmu-mir-7116 mmu-mir-7119 mmu-mir-719 mmu-mir-721 mmu-mir-7212 mmu-mir-7219 mmu-mir-7225 mmu-mir-7231 mmu-mir-7237 mmu-mir-7238 mmu-mir-744 mmu-mir-7578
mmu-mir-761 mmu-mir-7646 mmu-mir-7647 mmu-mir-7648 mmu-mir-7650 mmu-mir-7651 mmu-mir-7652 mmu-mir-7655 mmu-mir-7661 mmu-mir-7663 mmu-mir-7664 mmu-mir-7665 mmu-mir-7666 mmu-mir-7667 mmu-mir-7668 mmu-mir-7669 mmu-mir-7670 mmu-mir-7672 mmu-mir-7673 mmu-mir-7674 mmu-mir-7675 mmu-mir-7677 mmu-mir-7682 mmu-mir-7a-1 mmu-mir-8092
mmu-mir-8093 mmu-mir-8094 mmu-mir-8095 mmu-mir-8097 mmu-mir-8098 mmu-mir-8101 mmu-mir-8102 mmu-mir-8103 mmu-mir-8106 mmu-mir-8107 mmu-mir-8108 mmu-mir-8112 mmu-mir-8114 mmu-mir-8118 mmu-mir-872 mmu-mir-877 mmu-mir-93 mmu-mir-9769 mmu-mir-98

Transcription factor: Hdac1-ps (histone deacetylase 1, pseudogene)
